Organism: Rattus norvegicus
Source: Alliance of Genome Resources disease annotations
Evidence codes: IEA electronic annotation

Associated genes (2):
- L2hgdh (L-2-hydroxyglutarate dehydrogenase): implicated via orthology, IEA based on L2HGDH (Hsa)
- Slc25a1 (solute carrier family 25 member 1): implicated via orthology, IEA based on SLC25A1 (Hsa)

Further genes annotated to more specific terms (3):
D2hgdh Idh1 Idh2

Disease: 2-hydroxyglutaric aciduria
An amino acid metabolic disorder that is an autosomal recessive neurometabolic disorder characterized by the significant elevation of urinary levels of hydroxyglutaric acid causing progressive brain damage.
Identifier: DOID:0050573
Synonyms: 2-Hga; 2-hydroxyglutaricaciduria
Parent terms: is a Metabolic Brain Diseases, Inborn; is a amino acid metabolic disorder
Child terms with annotated genes: L-2-hydroxyglutaric aciduria (1); D-2-hydroxyglutaric aciduria (3); combined D-2- and L-2-hydroxyglutaric aciduria (1)
